Gene list: PMC8046804-41467 2021 22478 MOESM11 ESM.xlsx-Amp AA-TCGA-Unnamed 15 TEAD1
Species: Homo sapiens
Database: Enrichr library Rummagene transcription factors
Study: PMC8046804
Set type: gene sets mined from supplementary tables of open-access papers
Resource: https://rummagene.com/

Genes (52):
ADAMTS16, ADCY2, AHRR, ANKH, ANKRD33B, ATPSCKMT, BRD9, CCDC127, CCT5, CEP72, CFAP90, CLPTM1L, CMBL, CTNND2, DAP, DNAH5, EXOC3, FASTKD3, ICE1, IRX1, IRX2, IRX4, LPCAT1, LRRC14B, MARCHF6,
MED10, MRPL36, MTRR, NDUFS6, NKD2, NSUN2, OTULIN, OTULINL, PDCD6, ROPN1L, SDHA, SEMA5A, SLC12A7, SLC6A18, SLC6A19, SLC6A3, SLC9A3, SRD5A1, TAS2R1, TENT4A, TERT, TPPP, TRIO, TRIP13, UBE2QL1,
ZDHHC11, ZDHHC11B
